nutrient uptake: normal rate (lactic acid)
Candida albicans SC5314, Candida Genome Database phenotype annotations

Parent terms: is a nutrient uptake: normal rate

Genes whose perturbation gives this phenotype (1):
- JEN2 (Jen2p): null, homozygous diploid, classical genetics PMID:19968788
